Organism: Homo sapiens
Source: Gene Ontology annotations
Aspect: biological process
Evidence codes: IBA biological aspect of ancestor; IDA direct assay; IEA electronic annotation; IGI genetic interaction; IMP mutant phenotype; ISS sequence or structural similarity; NAS non-traceable author statement

Genes annotated directly (17):
- ABCG1 (ATP binding cassette subfamily G member 1): involved in, ISS; IEA
- ABCG4 (ATP binding cassette subfamily G member 4): involved in, IEA
- CYP7A1 (cytochrome P450 family 7 subfamily A member 1): involved in, IEA
- FGF1 (fibroblast growth factor 1): involved in, IDA PMID:19229075
- GNAI1 (G protein subunit alpha i1): involved in, IDA PMID:38503280
- KPNB1 (karyopherin subunit beta 1): involved in, ISS
- MAPK1 (mitogen-activated protein kinase 1): involved in, IDA PMID:38503280
- MBTPS2 (membrane bound transcription factor peptidase, site 2): involved in, IDA PMID:11163209
- MIR182 (microRNA 182): involved in, IGI with RNAcentral:URS000016FF9C_9606 PMID:23823476
- MIR96 (microRNA 96): acts upstream of, IDA PMID:30460077 | involved in, IGI with RNAcentral:URS00001CC379_9606 PMID:23823476
- PAQR3 (progestin and adipoQ receptor family member 3): involved in, IDA PMID:26311497
- PRKAA1 (protein kinase AMP-activated catalytic subunit alpha 1): involved in, NAS PMID:8557660
- PRKACA (protein kinase cAMP-activated catalytic subunit alpha): involved in, IDA PMID:38503280
- QKI (QKI, KH domain containing RNA binding): involved in, ISS
- SCAP (SREBF chaperone): involved in, IDA PMID:32322062; IBA
- SREBF1 (sterol regulatory element binding transcription factor 1): involved in, IDA PMID:12177166; IMP PMID:12177166; IDA PMID:32322062; IEA
- SREBF2 (sterol regulatory element binding transcription factor 2): involved in, IDA PMID:12177166; IMP PMID:12177166; IDA PMID:32322062; IDA PMID:38503280; 1 more

GO term: positive regulation of cholesterol biosynthetic process
Any process that activates or increases the frequency, rate or extent of the chemical reactions and pathways resulting in the formation of cholesterol.
Identifier: GO:0045542
Synonyms: positive regulation of cholesterol anabolism; positive regulation of cholesterol biosynthesis; positive regulation of cholesterol formation; positive regulation of cholesterol synthesis; up regulation of cholesterol biosynthetic process; up-regulation of cholesterol biosynthetic process
Parent terms: is a regulation of cholesterol biosynthetic process; is a positive regulation of cholesterol metabolic process; is a positive regulation of sterol biosynthetic process; is a positive regulation of alcohol biosynthetic process
Regulates: positively regulates cholesterol biosynthetic process
